Organism: Homo sapiens
Source: Enrichr library Virus-Host PPI P-HIPSTer 2020
Set type: human proteins that interact, or are predicted to interact, with a virus or viral protein
Resource: http://phipster.org/

Genes (26):
- ICAM4 (intercellular adhesion molecule 4 (Landsteiner-Wiener blood group))
- BRCA1 (BRCA1 DNA repair associated)
- ICAM1 (intercellular adhesion molecule 1)
- TTN (titin)
- SUMO2 (small ubiquitin like modifier 2)
- FLNA (filamin A)
- CD55 (CD55 molecule (Cromer blood group))
- BAG3 (BAG cochaperone 3)
- APP (amyloid beta precursor protein)
- HSPA5 (heat shock protein family A (Hsp70) member 5)
- B2M (beta-2-microglobulin)
- ARHGEF4 (Rho guanine nucleotide exchange factor 4)
- CSNK2A1 (casein kinase 2 alpha 1)
- PFAS (phosphoribosylformylglycinamidine synthase)
- STAT1 (signal transducer and activator of transcription 1)
- CD8A (CD8 subunit alpha)
- LILRB2 (leukocyte immunoglobulin like receptor B2)
- EP300 (EP300 lysine acetyltransferase)
- LILRB1 (leukocyte immunoglobulin like receptor B1)
- GRB2 (growth factor receptor bound protein 2)
- NPM1 (nucleophosmin 1)
- SRC (SRC proto-oncogene, non-receptor tyrosine kinase)
- ATM (ATM serine/threonine kinase)
- FN1 (fibronectin 1)
- STAT3 (signal transducer and activator of transcription 3)
- VCAM1 (vascular cell adhesion molecule 1)

Gene set: Human cosavirus B VP3
